eczema herpeticum
Saccharomyces cerevisiae S288C, Alliance of Genome Resources disease annotations

A herpes simplex that results in infection located in skin, effected by preexisting dermatosis, has material basis in Human herpesvirus 1 (Simplexvirus humanalpha1) or 2 (Simplexvirus humanalpha2). The infection has symptom watery blisters, has symptom fever, and has symptom swelling of the lymph nodes.

Identifier: DOID:9123
Synonyms: eczema vaccinatum; herpes simplex dermatitis; herpes simplex dermatitis of eyelid; herpes simplex eyelid dermatitis; herpes simplex virus dermatitis; herpes simplex virus eyelid dermatitis
Parent terms: is a herpes simplex; is a Eczematous Skin Diseases
Evidence codes: IEA electronic annotation

Associated genes (1):
- BNA2 (dioxygenase BNA2): marker via orthology, IEA based on IDO1 (Hsa)
